Set: regulation of protein localization to nucleus
Species: Homo sapiens
Database: Harmonizome dataset GO Biological Process Annotations 2025
Description: Any process that modulates the frequency, rate or extent of protein localization to nucleus. (Gene Ontology, GO_1900180)
Link: http://amigo.geneontology.org/amigo/term/GO:1900180
Set type: biological process
Association: gene-biological process associations from curated gene annotations
Measurement: association by literature curation

Genes (57):
- YAP1 (Yes1 associated transcriptional regulator)
- TTF2 (transcription termination factor 2)
- LILRB4 (leukocyte immunoglobulin like receptor B4)
- GLUL (glutamate-ammonia ligase)
- FERMT2 (FERM domain containing kindlin 2)
- GSK3B (glycogen synthase kinase 3 beta)
- TGFB1 (transforming growth factor beta 1)
- LAMTOR5 (late endosomal/lysosomal adaptor, MAPK and MTOR activator 5)
- AKT1 (AKT serine/threonine kinase 1)
- TPR (translocated promoter region, nuclear basket protein)
- PYHIN1 (pyrin and HIN domain family member 1)
- INS (insulin)
- PARK7 (Parkinsonism associated deglycase)
- LIMK2 (LIM domain kinase 2)
- MARK3 (microtubule affinity regulating kinase 3)
- DTX3L (deltex E3 ubiquitin ligase 3L)
- CLDN18 (claudin 18)
- KAT7 (lysine acetyltransferase 7)
- SHH (sonic hedgehog signaling molecule)
- TYK2 (tyrosine kinase 2)
- ILRUN (inflammation and lipid regulator with UBA-like and NBR1-like domains)
- MTOR (mechanistic target of rapamycin kinase)
- PPP3CB (protein phosphatase 3 catalytic subunit beta)
- SUMO2 (small ubiquitin like modifier 2)
- LATS2 (large tumor suppressor kinase 2)
- PARP9 (poly(ADP-ribose) polymerase family member 9)
- CARD10 (caspase recruitment domain family member 10)
- CDK1 (cyclin dependent kinase 1)
- ORMDL3 (ORMDL sphingolipid biosynthesis regulator 3)
- EIF2AK3 (eukaryotic translation initiation factor 2 alpha kinase 3)
- CREBBP (CREB binding lysine acetyltransferase)
- YWHAZ (tyrosine 3-monooxygenase/tryptophan 5-monooxygenase activation protein zeta)
- MFHAS1 (multifunctional ROCO family signaling regulator 1)
- OTUD7B (OTU deubiquitinase 7B)
- CDKN2A (cyclin dependent kinase inhibitor 2A)
- APP (amyloid beta precursor protein)
- WWTR1 (WW domain containing transcription regulator 1)
- LATS1 (large tumor suppressor kinase 1)
- BYSL (bystin like)
- PLK1 (polo like kinase 1)
- SESN2 (sestrin 2)
- SIN3A (SIN3 transcription regulator family member A)
- TRIM40 (tripartite motif containing 40)
- TFRC (transferrin receptor)
- NGFR (nerve growth factor receptor)
- IPO7 (importin 7)
- CTNNA1 (catenin alpha 1)
- TESK1 (testis associated actin remodelling kinase 1)
- TCF7L2 (transcription factor 7 like 2)
- ATP13A2 (ATPase cation transporting 13A2)
- CDK5RAP3 (CDK5 regulatory subunit associated protein 3)
- EDN1 (endothelin 1)
- NVL (nuclear VCP like)
- JAK1 (Janus kinase 1)
- BMP4 (bone morphogenetic protein 4)
- SUMO4 (small ubiquitin like modifier 4)
- PDZD2 (PDZ domain containing 2)
